Organism: Homo sapiens
Source: Harmonizome dataset GeneRIF Biological Term Annotations
Set type: biological term
Association: gene-biological term associations from literature-supported statements describing functions of genes
Measurement: association by literature curation

Genes (45):
ACVR1, ACVRL1, ANG, ARRB2, AXIN1, BMP10, BMP2, CASP3, CDKN1A, CLDN5, EGR1, ENG, F2, F2R, FLT1, GDF2, GIPC1, HHEX, HIF1A, KDR, LUM, MIR370, MIR5739, MMP15, MMP2,
MMP9, MYH7, PDIA2, PECAM1, S100A13, S100A4, SMAD1, SMAD5, SMAD9, SP1, SRC, SRSF1, TGFB1, TGFB3, TGFBR1, TGFBR2, TGFBR3, TRIP6, VEGFA, ZYX

Gene set: endoglin
